Set: postlarva
Species: Homo sapiens
Database: Harmonizome dataset TISSUES Text-mining Tissue Protein Expression Evidence Scores
Description: The final juvenile stage. It is the only time in a lobster's life that it can swim forward. (BRENDA Tissue and Enzyme Source Ontology, BTO_0002655)
Set type: tissue
Association: protein-tissue associations from automated text-mining of biomedical literature
Measurement: association by text-mining

Genes (55):
ELOVL5 OAZ1 GDF11 FGF6 FRY PAX7 EIF5A GDF6 USP9X PAX3 TMEM132D IRAK4 MSTN RHAG SDC4 MYOG PRKCG YBX1 CS MYOD1 SLC17A5 HNMT CYP1A1 PCNA H4C3
H4C2 H4C1 H4C6 H4C15 H4C14 H4C5 H4C4 H4C12 H4C11 H4C9 H4C8 H4C13 H4C16 AHSG MYF5 DICER1 DCT FGF4 IGFBP2 CTSL MDH2 DNAH8 MDH1 KITLG GH1
PARVA SOD2 PAX2 LAP3 MUC2
